Organism: Homo sapiens
Source: miRecords validated targets

Validated targets (3):
- SP1 (Sp1 transcription factor): PMID 18006846
- SP4 (Sp4 transcription factor): PMID 18006846
- SP3 (Sp3 transcription factor): PMID 18006846

microRNA: miR-27a
